Gene list: BL963 (ROCK2)
Species: Homo sapiens
Database: Harmonizome dataset NURSA Protein Complexes
Set type: protein complex
Association: protein-protein complex associations by identification of protein in complex recovered using IP-MS
Measurement: protein complex by immuno-precipitation followed by mass spectrometry

Genes (104):
DYNLL2, RUVBL1, HSPA4L, GPAM, HSP90AA1, ACLY, TRIP13, KIF14, DDX39A, CSNK1A1L, ACTG1, CNOT1, DOCK5, PTBP1, ATP5F1B, HSPA2, TUBB2A, ABCA1, TARS3, INPPL1, PLOD3, SMC2, TUBB6, RPS4Y1, SEPTIN7,
DDX3Y, PCBP1, FASN, MVP, NIBAN1, CORO1B, MAGED4, NOLC1, RBBP7, HSPA5, HNRNPU, POU5F1B, HSPB1, RUVBL2, VIM, TUBA3E, PLOD1, ROCK2, RGPD8, MSH6, MRGBP, IGFBP3, HMG20A, SEC16A, MATR3,
TTN, PRCP, STPG4, CLASP2, TCOF1, LMNA, LOXL1, XPO4, TUBA1C, HSPA8, ACTG2, WTAP, TUBB, PUF60, HSPA1B, EIF4A3, FHL3, ENTR1, TUBB7P, U2AF1, APLP2, HNRNPM, NES, HSPA6, HMMR,
ABCA7, NMNAT1, EEF1A2, MYH9, HSPA1L, SMARCC2, HSP90AB1, NPM1, HNRNPK, TOP2A, IRF2BP1, EEF1A1, TRRAP, RPS3, RFC4, PCBP2, CDC5L, MAD1L1, TUBB4B, CHD9, PCBP3, MAGED2, SACK1D, ELOB, CSF1R,
ROCK1, GAB4, RPLP0, TARDBP
